# circadian behavior

Organism: Rattus norvegicus
Source: Gene Ontology annotations
Aspect: biological process
Evidence codes: IBA biological aspect of ancestor; IEA electronic annotation; IMP mutant phenotype; ISO sequence orthology; ISS sequence or structural similarity

The specific behavior of an organism that recurs with a regularity of approximately 24 hours.

Genes annotated directly (9):
- Btbd9 (BTB domain containing 9): acts upstream of or within, ISO | involved in, IBA
- Csnk1e (casein kinase 1, epsilon): involved in, IMP PMID:17502429
- Gpr157 (G protein-coupled receptor 157): involved in, IEA; ISO
- Gpr176 (G protein-coupled receptor 176): involved in, ISS; IEA; ISO
- Nr1d2 (nuclear receptor subfamily 1, group D, member 2): involved in, ISS; ISO
- Rogdi (rogdi atypical leucine zipper): acts upstream of or within, ISO
- Six3 (SIX homeobox 3): acts upstream of or within, ISO
- Tp53 (tumor protein p53): involved in, ISS; ISO
- Usp2 (ubiquitin specific peptidase 2): involved in, ISS; IEA; ISO

Further genes annotated to more specific terms (24):
Ahcy, Ankfn1, Bloc1s6, Ciart, Cntnap2, Egr1, Gabrb3, Hcrtr2, Id2, Kcnd2, Kcnma1, Mapk10, Mc3r, Mta1, Mup4l1, Naglu, Ncoa2, Ncor1, Nlgn3, Nms, Npas2, Pln, Pten, Th

Identifier: GO:0048512
Synonyms: circadian rhythm behavior
Parent terms: is a rhythmic behavior; is a circadian rhythm
Child terms with annotated genes: circadian sleep/wake cycle process (4); circadian sleep/wake cycle (10); locomotor rhythm (20)
